Organism: Homo sapiens
Source: MSigDB 2026.2.Hs, GO biological process

Members (57):
DDX3X, CARD8, TRIM11, MARK4, ZNFX1, FBXL2, HSPA8, PTPN22, FAM120A, IFI16, ABHD8, CSNK1A1, CASR, GNAS, ZDHHC1, STMP1, GBP5, LAMP2, CD36, DHX33, MYD88, BTK, P2RX7, KCNK13, PYDC2,
LATS1, EIF2AK2, PRKD1, USP50, TRIM31, CPTP, TLR4, GBP2, TREM2, LATS2, ABHD17A, ZDHHC12, PLCG2, MAVS, MARCHF5, OGT, PPP2CA, CASP1, ZDHHC5, TLR6, NLRC3, IRGM, TRIM65, MAPK8, BRCC3,
OR6A2, ADCY7, MEFV, TLR9, NEK7, PYDC5, KCNK6

Set: GOBP_REGULATION_OF_INFLAMMASOME_MEDIATED_SIGNALING_PATHWAY
regulation of inflammasome-mediated signaling pathway
Exact source: GO:0141085
